Set: blood plasma
Species: Homo sapiens
Database: Harmonizome dataset TISSUES Text-mining Tissue Protein Expression Evidence Scores
Description: The fluid portion of the blood in which the particulate components are suspended. (BRENDA Tissue and Enzyme Source Ontology, BTO_0000131)
Set type: tissue
Association: protein-tissue associations from automated text-mining of biomedical literature
Measurement: association by text-mining

Genes (1646):
INS, REN, ALB, F2, F3, SERPINC1, POMC, VWF, APOB, CRP, ITGA2B, NPPA, GCG, F8, LPA, LEP, SELP, PLG, ACE, APOA1, PF4, PPBP, APOE, IL6, F7,
PLAT, LPL, IGF1, AVP, TNF, GOT2, GOT1, CETP, SOD2, F5, LCAT, GPX1, THPO, PTH, GPX4, SERPINE1, GPX5, COG2, FN1, CD4, PRL, F12, KNG1, MTHFR, SERPINF2,
BCHE, PROS1, GHRL, HP, ADAMTS13, HPR, F9, TF, ALPL, ALPP, ALPG, MGAM, ITGB3, SST, APOA2, CP, CRH, THBD, APOC3, GNRH1, SHBG, EDN1, GAST, CAT, TTR,
KLKB1, CYP2D7, CYP2C19, CYP2D6, IL1B, ESAM, F2R, LDLR, PPIG, SERPINA6, GIP, TFPI, PPY, CCK, ICAM1, CALCA, CYP3A4, FTL, FTH1, MPO, CSN1S1, TRH, AGT, F10, GP6,
CD34, MPL, GGT1, CD79A, CPB2, PGF, SCARB1, NPPB, MLN, ITGA2, PLTP, ADM, PON1, GHRH, PCLAF, NOS3, SELE, VCAM1, GP9, PLA2G1B, CORT, COX5A, IGFBP3, CD36, DPP4,
ELANE, RETN, B2M, APOH, GP1BA, SERPIND1, NPY, APOA5, CCL2, VASP, ABCA1, C5AR1, CYP2C9, MLX, PLA2G7, SEBOX, PPARG, HBA2, MMP9, POU2F3, PYY, TGFB1, HBA1, CD40LG, CD63,
CST3, SULT2A1, ABCB1, BGLAP, LIPC, ACHE, CYP1A2, DNAH8, CXCL8, IL10, GPX3, FBL, HMGCR, SERPINA1, GC, PPARA, GSR, TAC1, SCARB2, APOC2, NR3C1, GH1, HRG, GSTA1, PCSK9,
FBLL1, TNNT2, PTGIR, VEGFA, INSR, GSTA2, TNNI3, GSTA3, GSTA4, MME, SERPING1, TBXAS1, NAAA, CSF3, TRIM37, CYP7A1, ITGAM, PIK3C2A, PTGS2, DCLK3, RBP4, DBH, ATP4A, MB, ATP12A,
TIMP1, DECR1, GUSB, CBS, MGP, COMT, AKT1, C4A, CSF2, GSN, IGFBP1, ANXA5, C3, AMBP, APOA4, LTF, HPX, PTGS1, MAOB, LYZ, NR3C2, C1S, MMD, MTTP, MMP2,
NAMPT, CYP11B2, LEPR, PLAU, TBXA2R, CYP2B6, NTS, NPR1, CFH, GUCY2C, IL3, F13A1, G6PD, EDNRA, NPS, LCN2, SERPINB1, CHIT1, AFP, SLC6A4, TSPO, SAA1, CCR5, SELL, PTGDS,
IL2, SELPLG, ACP3, GHR, IAPP, IL1RN, SPP1, F11, ESR1, AMY2A, CHGA, RHD, SLCO1B1, VIP, JAK2, MTR, SERPINA5, CYGB, CSH2, CYP2E1, CD38, SERPINA7, CSH1, MAOA, SYK,
DLL1, EPO, RRBP1, MYDGF, FOS, ABCG5, AHSG, IL1A, ABCG8, PLOD1, PER2, SREBF1, FADS1, FBXL15, SCD, LIPG, GCK, GGT2P, CARTPT, GRP, PER1, ITIH4, IFNA1, FLT1, HAND1,
PLA2G2A, IL11, SERPINA4, RHCE, HAMP, HPSE2, FASN, THBS1, HK1, TLR4, EXTL3, HSD3B1, CR1, CXCL10, BDNF, CTSG, IRS1, CASP3, PKM, FGF23, UGT1A1, ABCG2, IL18, TFRC, ADA,
LBP, HAND2, HLA-C, PROC, ARSH, MBTPS1, FADS2, CTSD, LIPE, HMOX1, MYH9, MBL2, FCGR2A, CLEC1B, SRC, FGB, APCS, SREBF2, CYP2C8, USF1, TGM4, ABO, NPPC, TNFRSF1B, CD59,
G6PC1, CXCL12, AQP2, CFP, APOC1, CD19, UTS2, AGER, PNLIP, TCN2, FGF21, PTHLH, PLCG2, GAL, IGFBP2, PROCR, HTR1A, CHRFAM7A, RAP1B, ABCG1, ASRGL1, DPYD, HSD11B1, TNFRSF1A, MTRR,
LAP3, FGF2, ADCY2, PKLR, ANGPTL3, SRY, KLK3, FGA, AOC3, NOS2, IL2RA, CD9, PIGA, KEL, APOM, NT5E, APP, FGD1, AKR1B1, TTPA, HMGB1, KLK1, CPA6, CALM1, IFNA2,
TSKU, TCN1, SELENOS, HSD11B2, GLA, ZNF85, CCL3, CALM3, CALM2, ALOX12, F13B, AOC2, SOD3, SORD, GHSR, ABCC2, CYP2A6, UCP2, TNFRSF11B, IFNL3, UGT1A9, ADIPOR1, AGTR1, CTSB, UCP1,
PYGL, CPB1, APOD, PYGB, CD40, HABP2, PLEK, BHMT, TG, MAEA, PYGM, RDH11, MMP1, GBA1, FGG, NPC1L1, UGT1A8, TIMP2, HLA-A, CTSC, UCP3, CS, UGT1A6, P2RY12, CPN1,
ADIPOQ, ADIPOR2, OMD, UGT1A5, HSPA4, GLP1R, PDE5A, FBXL20, PAH, AR, UGT1A7, UGT1A4, GSTM1, LNPEP, FLT3, SLC35A2, SCX, ALAD, IGF2, APOF, CFB, CHD1L, ACTG1, UGT1A10, SMPD1,
GP5, ERBB2, EGFR, OLR1, ANGPT2, OTC, GAPDH, PFKM, TOP1, WT1, GLS2, NR1H4, TH, TXN, SULT1A4, SERPINA10, CD33, ACE2, MTOR, CD55, PRRC2A, CCKAR, HTR3A, A2M, AGRP,
S100B, MIF, FGF1, MMP3, BCR, CASR, SAA2, DDC, KDR, SULT1A1, PDXP, CEL, CDA, TYMS, BPI, UGT1A3, COG1, FCN2, IL4, ADRB2, PDGFB, RNASEH2A, TACR1, PCNA, SMUG1,
PDYN, ATP6AP2, ANGPTL4, ZDHHC23, CYP1A1, OXT, FABP2, LOX, PLA2G10, GAS6, HBE1, TARBP2, CTH, PAPPA, OPRM1, STAT3, PGR, CFI, MMRN1, UGT2B7, CBLIF, HRH2, CFD, COL18A1, CADM1,
ALOX5, ITLN1, KRAS, PER3, ALLC, TYMP, STAR, RER1, NGF, C1R, TLR2, CRHR1, VDR, DDAH1, PC, LDHA, P2RX1, SLC22A8, SLC2A2, MN1, LPO, GLB1, GPIHBP1, HADHA, FDPS,
GSTM2, TP53, NCAM1, RNASE3, HRAS, CD163, CNR1, OXTR, PNMT, ANG, PRTN3, ARL6IP5, MMP8, HMGA2, GCGR, MYLK, VKORC1, CD46, CFHR1, AMH, ENO2, DRD2, CSF2RA, IFI30, ANGPT1,
HCRT, ENPP2, HFE, LGALS1, ITGAL, RALA, FBP1, ACTB, CDAN1, CLU, SLC43A2, CCL5, FTO, DMRTA1, MDH1, MIR21, IDH2, ADRB3, TSPY3, TSPY10, IRS2, FABP4, JUN, SPINK5, PLA2G4A,
PRR4, BAX, FERMT3, CXCL9, FABP3, TRPC6, CDH5, MDH2, FUT2, EDN3, PRODH, CD44, TAT, INHA, VLDLR, IFNB1, PTPN1, ASS1, CES1, DGAT1, ABCC3, CYP27A1, TDO2, MUL1, PEMT,
GFER, PNPLA2, KL, CCR2, GET4, SLC10A2, NFE2, GLS, CYBA, ARHGEF12, IRX2-DT, ABCC4, GPX2, EDA, ESR2, CCL17, SERPINA12, CD68, CXCL1, UCN, EMP1, CPT1A, HPSE, EPHX2, P4HB,
XDH, CABIN1, GDF15, LRRC4C, DHFR, VCL, ADRB1, ORM2, HBB, PRSS21, ITGA4, IDO1, GPT, MPIG6B, MUC15, FCN3, NANP, MIR223, CYP11B1, LYN, AAAS, CCN2, LARS1, CLEC3B, SLC6A2,
SLCO1B3, PHF12, LCP2, MC4R, MTNR1B, ORM1, CCL4, RASGRP2, SOCS3, CMA1, HSF4, BTD, IRF6, GSTP1, HNF1A, PLGLB1, LBR, CTSS, HLA-G, MASP2, PNP, CDKN2A, CA2, ADRA2A, TCF7L2,
KRT75, NPHS1, IGLV2-8, SPTA1, TREM1, TNFSF13B, IL6R, PTPN11, RARRES2, CDSN, PROM1, ERVW-1, FDFT1, CYP21A2, SHMT1, GPI, HRH1, PTAFR, DGAT2, GRN, NR1I2, GSTT1, SRMS, GNAS, SERPINB2,
WAS, AZU1, TPH1, MARS1, MMUT, GSTT4, NPR3, ACLY, DNTT, GNB3, SIRT1, YME1L1, SLC22A2, FOXP3, GPANK1, TAF1, LDHC, GLUL, ATP6V0A2, AVPR2, INSIG2, DPEP1, TYR, PDE3A, SERPINE2,
DHCR7, CSNK2B, ADD1, HLA-DMA, FDX1, IL17A, GNAQ, MC2R, CRHBP, PIDD1, A1BG, MCM8, NONO, AFM, APLNR, PZP, SLCO2B1, PTGDR, RET, FCGRT, RAC1, MMP14, FASLG, SLC2A1, GAMT,
PPARGC1A, CTRL, RAC3, GPBAR1, GPR83, SEM1, GGH, GCKR, SCN2A, CAMP, MLXIPL, FOXO1, ETV3, ORAI1, AZGP1, PON2, GK, KAT5, ADAM17, SCGB1A1, KMT2A, RASSF1, SFTPD, PEAR1, LRP2,
COL1A2, CBL, NR1H3, NRAS, TKT, FLNA, PLIN1, DDAH2, PSMG3, LRG1, STIM1, PREP, C1QBP, DNM2, NAT2, PTGES, CXCR2, RARS1, IDH1, CD47, EIF4EBP1, S100A12, SGK1, FAAH, HSP90AA1,
LCK, ADO, CKM, ITGB2, GNA11, IGHV3-30, CD5, FLAD1, C4BPB, HADHB, CNOT2, GPR119, NFKBIA, CASS4, LMF1, TRPV1, CTF1, LALBA, PDE4A, HCAR2, FUT4, PPARD, DYNLL1, MCAM, PRB3,
ST8SIA2, HAL, NOS1, FURIN, PRCP, CYCS, PARP1, SPARC, IGLV2-14, ANPEP, ACACA, HSD17B6, AOX1, GNA15, NAT10, CFHR3, APOL1, MCFD2, HIF1A, TAP1, HSPD1, PRG4, UPP1, MASP1, HDC,
CCL13, HTR2C, ABCB11, PRNP, ECE1, SHMT2, GPT2, SHD, SDC1, TGFB2, MAPK14, CD69, TREML1, CAV1, MBOAT4, S100G, GP1BB, LRSAM1, S100A8, ABCB4, LCT, FOLH1, CD177, ADCYAP1, GIPR,
SLC25A16, SLC6A7, DPP8, CKMT1A, NOX4, HEXA, CCKBR, S1PR2, LRP8, CDH3, SERPINB6, FECH, THY1, KISS1, PNOC, NPC1, PRDX5, LDHAL6A, MMP13, PDSS1, CCL11, TPM1, IL7R, PTGIS, F11R,
PTP4A1, ADORA1, CD86, GYPA, SLC22A6, CRAT, IL31RA, NBEAL2, BACE1, LTA, CAST, FSHR, SSB, PRLR, SERPINH1, NDUFS4, TPO, ELP1, MMP7, REL, ADM2, B3GAT2, BTK, PCSK7, DCPS,
CKMT2, SOAT2, TADA3, MPI, AHR, PRSS1, DACH1, HBD, BCO1, ODC1, TRIB1, LAMP1, SLC27A1, KITLG, PYCR1, TES, CEACAM8, ENTPD1, PTPRD, ALDH2, SLC22A1, SOAT1, ECI1, PPP4C, AXL,
CARD17P, FPR1, IGF1R, OCLN, MAT1A, CRHR2, CCL22, DAND5, P4HTM, SORT1, ABCD1, SLC22A5, LOXL2, PRLH, FCN1, FFAR1, MAPT, GPLD1, SLPI, CIB1, GSS, GRB2, ABAT, UROD, FST,
CYB5A, BCL2L1, CKMT1B, TGFA, MET, ITPA, SRI, SLC5A7, CALCRL, KISS1R, RAB3D, UBAP1, STS, C5, NDUFS7, CYP27B1, LYVE1, FCGR1A, CCL18, SDHB, ADGRV1, C4BPA, TXNL4B, GAA, C5AR2,
LGALS3, IGLV1-47, ASPN, CLTB, CAND2, RAMP2, CHRNA4, RPS6, CHI3L1, SLC19A1, CSTB, HSD17B1P1, TCF7, LDHB, PTK2, SCG5, RAF1, SLC18A2, ACOX1, NME2, KCNJ1, RUNX1, MAPK8, CXCR3, NPM1,
BBS2, LATS1, CAPNS1, SLC47A1, FOLR1, EZR, PEPD, SPINK1, CD27, CKB, EPX, SLC17A5, CLPS, ENPEP, C1QTNF5, JPT1, CALR, ATP2A3, IGLL5, COQ9, PF4V1, NME1-NME2, IL7, EDNRB, IL5,
GCLC, LGALS7, CD7, GNMT, SCNN1A, SNHG12, CHKB, PPCS, CD80, KLHL17, CXCL5, GAD2, TIMP4, DCK, LATS2, PFN1, BDKRB2, DUOX1, EDN2, CTSA, ADRA1D, PPARGC1B, KNL1, MCOLN1, PHGDH,
S100A9, ITGA5, HAT1, GATM, S1PR1, ACKR1, PFN2, CDIPT, CA1, DPP9, PSMA7, PDZK1, RBMS1, GLO1, GALNT2, MARK3, DUOX2, PON3, AMT, MUSK, TRPC1, FYN, CYP4V2, HSPA9, RAMP3,
LMAN1, AGXT, HNMT, CD109, IL18BP, BMP2, PDS5B, C4B, ACADVL, CXCL16, CNDP1, UGT2B4, B3GAT1, PGLS, PTPN12, ATP7A, PDPN, UGT2B10, IDS, PTK7, KRT18, MX1, DBT, ABCC8, P2RY1,
SMOX, CFHR4, MLH1, HLA-DPA1, EGOT, COMP, SCNN1G, EIF2AK3, AQP4, ASL, MC3R, SELENBP1, S1PR3, TBX21, MAPK3, GCH1, NAGA, COASY, PPT1, ICAM2, FBLIM1, TPRG1L, HSPG2, MEN1, KCNJ11,
PSG8, LRPAP1, IL13, LDHAL6B, PFAS, EPHX1, PFN4, CCND1, NDUFB9, IGLV3-10, PTPN3, GGCX, KLK15, TUBB1, AANAT, INSIG1, MAPK1, VPREB1, SLC25A13, RB1, CD151, GYPE, RHAG, NOVA2, CUBN,
DBI, HGF, NR1I3, ANXA2, HLA-B, CCNA2, UBR5, GALP, NAGS, FETUB, KCNAB2, AVPR1B, TSHB, BTC, SLC40A1, IDE, HPS1, NGDN, RAP2B, MCRIP2, RASGRP1, SLC11A2, SDC2, TNFSF10, ENPP1,
GOT1L1, ACKR5, MUC5B, CYP4F2, TPMT, NPTXR, TLN1, PLN, HSF5, GGCT, CYP2R1, ARG2, UCN2, STX2, TFR2, ALK, PSEN1, LIAS, LY96, CORIN, RPS19, CA3, TNC, RGS18, BLOC1S4,
OR4F29, LMBRD1, ANKRD26, HNF4A, NPHS2, MVK, UGT2B15, HLA-DRB1, EIF4E, PFKP, IL4I1, DNMT3B, TNFRSF11A, NR0B1, NCR3, SLC10A1, PRF1, RARA, AHCY, HBG2, UTS2R, FGF19, AIRE, C3AR1, UGT2B11,
EGR1, RPS6KB1, OR10A4, PHF20, PAOX, TRPC3, HDAC9, NRGN, HADH, SLC75A1, CSN2, NLE1, MBP, CASP8, DIO2, HGFAC, PSRC1, DEFA1, STAT5B, SPN, EFS, IFNG, H1-10, SLC5A2, MSTN,
CXCR4, NFE2L2, AMY1C, AMY1B, SLC12A1, ENHO, AMY1A, FUT6, SCNN1B, CDC42, ALPI, RNASE2, ACACB, PNMA2, PTS, AP1G1, DPT, LIG3, VPS33B, FCER2, SAA4, SEPTIN9, LAMP2, MON2, CNTN5,
CX3CR1, CPSF4, CXCR1, GH2, ACAN, MLNR, MYD88, KLK8, ANXA7, STC1, SLC5A4, G6PC2, SLC4A1, NNMT, CFTR, KLHL27, TERF2, NDUFAB1, ATP5PF, HAVCR1, STAB2, RABAC1, ACO2, MYLIP, RAB27B,
GREM2, LIN7A, AQP3, GNRHR, AGXT2, PCK1, PRDX6, SLC2A9, DCN, HECTD4, LPCAT2, VAV1, CGA, HEXD, A4GALT, LGALS3BP, AMD1, SLC5A11, CTLA4, VEGFC, UCN3, CCDC34, PTMS, OR10T2, IARS1,
CELA1, FRY, BMP2K, CHPF, SHF, ATP11A, PACS2, SLC5A8, MEGF6, AGO2, LUM, SNAP23, CCR3, IFITM2, HSPA1A, PSMG4, ATIC, TBK1, CD83, CXCL2, CASP9, SUCLG2, TLR7, MIXL1, ELOVL6,
EPOR, NIN, MMAB, PAEP, ITGAV, HPRT1, CA10, TMSB4X, CPT2, SOCS2, SUMF1, RFX1, LMNA, STAG1, CELA3B, TFPI2, IGLV5-52, PI3, MFGE8, SLC30A8, LST1, FER, PIGG, B4GALNT2, NMT1,
EDC3, SLC25A18, SFTPB, VAMP8, NDUFA5, DAXX, SCUBE1, FBLN1, ANO6, SLITRK1, MSLN, PRCD, CXCL11, SPHK1, LHB, CDO1, TJP1, PCSK1, CREB1, THADA, ADRA2B, HMGCS2, NMU, TPT1, TMEM51,
UROS, ARHGEF16, RPIA, EHMT1, DIO1, FOLR2, FBXO17, STAT1, CCL4L1, ITGB8, AKT2, ABCC1, EIF4G1, MLLT1, HPGDS, FBXO42, ATP2C1, SOS1, SLCO4A1, IL1R1, SDF4, ITGB6, CYP24A1, MT1A, SDS,
CD2, SARDH, CTSL, BCL2L11, MMP12, PROZ, CYP19A1, STK38, PENK, HRH3, PRKG1, CFHR2, PNPLA3, DCD, RUNX1T1, TACR2, DEFA1B, CCL4L2, TPI1, ASGR1, ACD, ALOX5AP, AQP1, MIR210, NELFCD,
ATP2A2, RBP1, OAT, AK2, ATM, HMGCS1, GAN, AP1AR, MANF, NOL3, ELOVL1, GML, CTSK, TMBIM4, ICAM3, PDHX, MIR221, ENO1, ACADS, RAMP1, SERPINB8, HMGA1, KAT2B, SOST, NSD2,
NTSR1, HGD, FUT3, FFAR4, MTHFD1, CD5L, LCA10, RAB27A, ARG1, TMPRSS15, FCGR3A, SRPX2, LAT, HNRNPU, CX3CL1, SRR, SERPINA2, PSMA2, PIK3CG, HEPH, NQO1, MCHR1, SCAP, PTH1R, AVPR1A,
SLC25A3, XPNPEP2, BCL2, MIR146A, PIGF, CYLD, MGLL, ENTPD3, CHGB, TBP, CYP17A1, GATA3, TLR9, NEUROD1, STX4, APRT, CGB3, HERC2, RAP1A, MIR25, ERG, CGB8, SULT1E1, LPIN1, SPSB1,
MRC1, S1PR4, TYRO3, ACAA1, SLCO1C1, APEH, CES2, CGB7, LSS, APOBEC3G, SDHAF2, FGR, GZMB, FNDC5, CGB5, SNRNP40, SLC23A1, CRYZ, SUOX, ITGB7, PTGDR2, TRDN, GCDH, FBXO32, STX8,
GRHL1, FUT8, SUCLG1, SP6, SDHD, DR1, SLC25A20, IL22, TRPC7, IGF2BP2, MANBA, DCT, HYLS1, MSN, LARGE1, CDH13, KCNQ1, MRAP, IMMT, ME2, HSH2D
